GO term: 'de novo' IMP biosynthetic process
Species: Caenorhabditis elegans
Database: Gene Ontology annotations
Description: The chemical reactions and pathways resulting in the formation of IMP, inosine monophosphate, by the stepwise assembly of a purine ring on ribose 5-phosphate.
Identifier: GO:0006189
Synonyms: 'de novo' IMP anabolism; 'de novo' IMP biosynthesis; 'de novo' IMP formation; 'de novo' IMP synthesis
Parent terms: is a IMP biosynthetic process
Aspect: biological process
Evidence codes: IBA biological aspect of ancestor; IEA electronic annotation

Genes annotated directly (2):
- atic-1 (Bifunctional purine biosynthesis protein ATIC;Phosphoribosylaminoimidazolecarboxamide formyltransferase): involved in, IBA; IEA
- paic-1 (Phosphoribosylaminoimidazole-succinocarboxamide synthase): involved in, IEA; IBA

Genes annotated directly: involved in, IEA (4):
- F38B6.4 (Phosphoribosylglycinamide formyltransferase)
- ppat-1 (Amidophosphoribosyltransferase)
- adsl-1 (Adenylosuccinate lyase)
- pfas-1 (putative phosphoribosylformylglycinamidine synthase)
